Organism: Danio rerio
Source: Gene Ontology annotations
Aspect: biological process
Evidence codes: IMP mutant phenotype

Genes annotated directly (1):
- alms1 (ALMS1 centrosome and basal body associated protein): acts upstream of or within, IMP PMID:26494903

GO term: type B pancreatic cell proliferation
The multiplication or reproduction of pancreatic B cells, resulting in the expansion of an pancreatic B cell population. Pancreatic B cell are cells of the pancreas that secrete insulin.
Identifier: GO:0044342
Synonyms: pancreatic B cell proliferation; pancreatic beta cell proliferation
Parent terms: is a epithelial cell proliferation
